Organism: Canis lupus familiaris
Source: Gene Ontology annotations
Aspect: biological process
Evidence codes: IEA electronic annotation

Genes annotated directly (3):
- PDGFRA (platelet derived growth factor receptor alpha): involved in, IEA
- PDGFRB (platelet derived growth factor receptor beta): involved in, IEA
- TCF21 (transcription factor 21): involved in, IEA

GO term: metanephric glomerular capillary formation
The process that gives rise to a metanephric glomerular capillary. This process pertains to the initial formation of a structure from unspecified parts.
Identifier: GO:0072277
Parent terms: is a glomerular capillary formation; part of metanephric glomerulus vasculature morphogenesis
